Disease: optic neuritis
Species: Mus musculus
Database: Alliance of Genome Resources disease annotations
Description: An optic nerve disease that results in inflammation located in optic nerve which may cause a complete or partial loss of vision.
Identifier: DOID:1210
Synonyms: anterior optic neuritis; neuropapillitis; posterior optic neuritis
Parent terms: is a optic nerve disease
Child terms with annotated genes: autoimmune optic neuritis (1); retinal edema (14); neuromyelitis optica (20)
Evidence codes: IEA electronic annotation

Associated genes (14):
- Aqp4 (aquaporin 4): implicated via orthology, IEA based on AQP4 (Hsa)
- Cat (catalase): implicated via orthology, IEA based on CAT (Hsa)
- Ccr5 (C-C motif chemokine receptor 5): marker via orthology, IEA based on CCR5 (Hsa)
- Gstm1 (glutathione S-transferase, mu 1): implicated via orthology, IEA based on GSTM1 (Hsa)
- Gstm2 (glutathione S-transferase, mu 2): implicated via orthology, IEA based on GSTM1 (Hsa)
- Gstm3 (glutathione S-transferase, mu 3): implicated via orthology, IEA based on GSTM1 (Hsa)
- Gstm6 (glutathione S-transferase, mu 6): implicated via orthology, IEA based on GSTM1 (Hsa)
- Gstt1 (glutathione S-transferase, theta 1): implicated via orthology, IEA based on GSTT1 (Hsa)
- H2-Ab1 (histocompatibility 2, class II antigen A, beta 1): implicated via orthology, IEA based on HLA-DQB1 (Hsa)
- H2-Eb1 (histocompatibility 2, class II antigen E beta): implicated via orthology, IEA based on HLA-DRB1 (Hsa)
- H2-Eb2 (histocompatibility 2, class II antigen E beta2): implicated via orthology, IEA based on HLA-DRB1 (Hsa)
- Mog (myelin oligodendrocyte glycoprotein): implicated via orthology, IEA based on MOG (Hsa), Mog (Rno)
- Nefh (neurofilament, heavy polypeptide): marker via orthology, IEA based on NEFH (Hsa)
- Sod2 (superoxide dismutase 2, mitochondrial): implicated via orthology, IEA based on SOD2 (Hsa)

Further genes annotated to more specific terms (27):
Chil3, Chil6, Clu, Chi3l1, Chil4, Hif1a, Chit1, Serpinf1, Ccl2, Mir210, Nos3, Ccl12, Kdr, Cd59b, Chil5, Nefl, Epo, Il21, Mmp9, Chia1, Flt1, S100b, Apoh, Fgf2, Vegfa,
Cd59a, Il6
